Experiment (factor, cell type, genome): MXI1 MELCELLLINE MM9
Species: Mus musculus (genes given as human orthologs)
Database: ChEA3, ENCODE ChIP-seq library
Content: genes bound by the factor in one ENCODE ChIP-seq experiment

Putative targets (1762):
AACS, AAMP, AARS2, AASDHPPT, ABCA2, ABCA5, ABCB8, ABCC10, ABCC4, ABCD3, ABCF2, ABCF3, ABCG4, ABHD12, ABHD4, ABTB1, ACAA2, ACADS, ACADSB, ACADVL, ACAT2, ACD, ACO1, ACOT2, ACOT6,
ACOT8, ACOX1, ACP1, ACSF2, ACTR2, ACTR6, ACY1, ACYP1, ADAM15, ADCK1, ADCY6, ADGRV1, ADIPOR1, ADIPOR2, ADPRM, AEBP2, AFG2A, AGAP3, AGPAT4, AHCY, AHSA1, AHSA2P, AIFM1, AIMP2, ALDH2,
ALG5, ALG8, ALKBH6, ALKBH7, ALYREF, AMZ2, ANAPC11, ANAPC16, ANAPC4, ANAPC5, ANKIB1, ANKLE1, ANKLE2, ANKMY2, ANKRD13D, ANKRD26, ANKRD37, ANKRD52, ANKRD6, ANKRD9, ANKS3, ANKZF1, ANO10, ANO8, ANTKMT,
ANTXR2, ANXA11, ANXA5, ANXA6, AP1AR, AP1S3, AP2B1, AP3B1, AP3M1, AP3S1, AP4M1, AP5B1, AP5M1, AP5Z1, APBB3, APEX2, APMAP, APOO, AQP11, ARAF, ARAP1, ARFGEF1, ARFIP1, ARHGAP1, ARHGAP26,
ARHGAP30, ARHGAP35, ARHGDIG, ARID4A, ARID4B, ARID5A, ARIH2, ARL10, ARL16, ARL2, ARL3, ARL4D, ARL5B, ARL6IP4, ARL6IP5, ARMC6, ARMC9, ARMCX5, ARV1, ASB13, ASCC2, ASRGL1, ASXL2, ATAD1, ATAT1,
ATF3, ATF6B, ATG3, ATG4A, ATG4B, ATG5, ATMIN, ATP5F1C, ATP5MC3, ATP5MG, ATP5MK, ATP6V0B, ATP6V0D1, ATP6V1C1, ATP6V1E1, ATP8B2, ATRIP, ATRNL1, ATXN2, ATXN7L1, AURKA, AURKAIP1, AURKB, AVEN, B3GALT4,
B9D1, BABAM2, BAIAP2, BANF1, BATF, BAX, BAZ2A, BBS12, BBS4, BCAM, BCAP29, BCAS3, BCKDHA, BCL10, BET1, BHLHA15, BHLHE40, BICD2, BID, BLZF1, BMP1, BRCC3, BRD3, BRD8, BRD9,
BSDC1, BTD, BUD13, C2CD2L, C8G, CAGE1, CALU, CARM1, CARS2, CASC3, CASTOR1, CASTOR2, CBARP, CBL, CBLB, CBR1, CBS, CBX5, CBX7, CBX8, CC2D1B, CCDC117, CCDC126, CCDC134, CCDC167,
CCDC32, CCDC40, CCDC57, CCDC61, CCDC71, CCDC74A, CCDC77, CCDC88C, CCDC92, CCDC93, CCNB1, CCNB2, CCNE2, CCNO, CCPG1, CCSER2, CCT5, CCT8, CD320, CD37, CD55, CD9, CDADC1, CDC14A, CDC25C,
CDC42, CDC73, CDCA2, CDCA4, CDCA8, CDH15, CDH24, CDIP1, CDK10, CDK18, CDK20, CDK2AP2, CDK4, CDK8, CDKL5, CDPF1, CEACAM1, CENPI, CENPN, CENPQ, CEP120, CEP131, CEP152, CEP41, CEP68,
CEP83, CEP85, CEPT1, CETN3, CFDP1, CGGBP1, CGRRF1, CHAC1, CHAF1A, CHCHD5, CHEK1, CHID1, CHMP6, CHST12, CHSY1, CHTF18, CIAO3, CIB1, CIZ1, CKAP2L, CKS1B, CLCN3, CLK2, CLN5, CLN6,
CLOCK, CLP1, CLPP, CLPX, CLTC, CMSS1, CMTM6, CNBD2, CNNM2, CNNM3, CNOT4, CNOT8, COA4, COA5, COA7, COASY, COG7, COG8, COMMD1, COMMD10, COPB2, COPRS, COPS3, COPS6, COPS7B,
COPS8, COQ10B, COQ2, COQ6, COQ8A, COQ8B, CORO1C, COX10, COX11, COX15, COX6A2, COX7B, CPLX3, CPNE7, CPT1A, CPT2, CPTP, CRELD2, CRISP2, CRLF3, CS, CSNK1G2, CSNK2B, CSRP1, CTDSP2,
CTNNBL1, CTR9, CTSC, CUTC, CWC25, CWF19L2, CXXC1, CYB561, CYB5R3, CYTH1, D2HGDH, DAG1, DCAF11, DCAF17, DCAF6, DCLRE1B, DCTN1, DCTN6, DCTPP1, DDA1, DDHD1, DDOST, DDT, DDX10, DDX20,
DDX24, DDX27, DDX3Y, DDX41, DDX49, DDX5, DDX51, DDX52, DDX54, DDX55, DDX56, DECR2, DENND6A, DEPDC7, DGAT1, DGAT2, DHCR24, DHRS11, DHRS13, DHRS7, DHX29, DHX30, DIABLO, DIS3, DLEC1,
DLEU2, DLST, DMAC2, DMWD, DNAAF1, DNAAF10, DNAAF19, DNAAF4, DNAAF5, DNAI4, DNAJA3, DNAJA4, DNAJB2, DNAJC13, DNAJC16, DNAJC17, DNAJC30, DNAJC8, DNM2, DNPEP, DOCK2, DOLPP1, DOP1B, DPCD, DPF3,
DPH2, DPH3, DPH5, DPP7, DPP8, DPP9, DRAM2, DRAP1, DUSP12, DUSP18, DUSP23, DUSP5, DUSP9, DXO, DYNC2I2, E2F1, E2F7, E4F1, EARS2, ECD, ECSIT, EDA2R, EDEM2, EEF1AKMT1, EEF1D,
EEF1E1, EEF2, EFCAB14, EFNA3, EFNB1, EHBP1L1, EHHADH, EIF1, EIF2B1, EIF2B4, EIF2B5, EIF2D, EIF3B, EIF4A3, EIF5, ELF4, ELK1, ELMOD2, ELMOD3, ELOB, ELP1, ELP3, ELP4, EMC4, EMC7,
EMD, EME1, EMILIN2, ENDOV, ENOPH1, ENTPD4, ENTPD7, ENTR1, ENY2, EPG5, EPHX1, EPS15L1, ERAP1, ERBIN, ERCC2, ERCC3, ERCC6, ERH, ERICH1, ERLIN2, ERO1B, ESPL1, ESS2, ETV3, ETV4,
EXD2, EXO5, EXOC3, EXOC8, EXOSC4, EXOSC7, EXOSC8, EYA3, EZR, FADS1, FAM107B, FAM120B, FAM156A, FAM161B, FAM162A, FAM174A, FAM20B, FAM219A, FAM227A, FAM32A, FAM3A, FAM50A, FAM76A, FANCG, FAR1,
FARP2, FARS2, FARSB, FASTKD4, FBXL4, FBXL6, FBXO4, FBXW10, FBXW11, FBXW9, FCHSD2, FEM1B, FEN1, FICD, FIG4, FLCN, FN3KRP, FNBP1, FOS, FOXO4, FTSJ3, FUS, FUT4, FXR2, FYCO1,
FYRD1, FZD5, FZD9, FZR1, GABARAPL2, GABBR1, GAK, GALNT7, GAN, GAPDH, GART, GAS2L1, GATB, GATC, GATD1, GBF1, GCC2, GDF11, GEMIN6, GEMIN7, GFER, GFM2, GFOD2, GFPT2, GGA3,
GGCT, GGCX, GGNBP1, GHDC, GHITM, GLE1, GLG1, GLMN, GLOD4, GLS2, GLT8D1, GMDS, GMPR2, GNB1L, GNL1, GNL2, GNL3L, GNPDA1, GNPTG, GOLGA1, GOLGA3, GOLPH3L, GORAB, GOSR2, GOT1,
GPANK1, GPATCH11, GPBP1, GPC4, GPHRB, GPN3, GPR107, GPR146, GPRASP1, GPS2, GPT2, GRHL1, GRK4, GRPEL2, GSN, GSTCD, GSTM4, GTF2B, GTF2H3, GTF2H4, GTF2IRD2, GTF3C5, GTPBP4, GTPBP6, GZF1,
H6PD, HABP4, HACD3, HADH, HAGHL, HARBI1, HARS1, HAT1, HAUS8, HAX1, HBEGF, HCFC1, HCFC1R1, HDAC3, HDLBP, HEATR1, HEATR5B, HELB, HELZ, HERC2, HEXD, HGS, HGSNAT, HID1, HIGD2A,
HINFP, HINT3, HIPK1, HLTF, HMGN1, HMGXB3, HMMR, HNRNPH3, HNRNPUL1, HOMER1, HOMEZ, HPCAL1, HPS4, HRAS, HS2ST1, HSD17B12, HSD17B7, HSDL1, HSF1, HSP90B1, HSPA14, HSPA9, HSPBP1, HSPD1, HSPE1,
HTATSF1, HYAL2, HYCC2, IARS1, ICAM1, ID3, IDH3B, IDH3G, IFITM2, IFNAR1, IFT172, IFT20, IFT22, IFT38, IFT52, IFT54, IFT57, IFT88, IK, IKBKB, IKBKG, IKZF5, IL15RA, IL1R1, IL1RAP,
IL6ST, ILF3, IMMP1L, IMMT, IMPA2, IMPDH2, INO80B, INPP5F, INTS11, INTS6, INTU, IPMK, IPO4, IRAK1BP1, IRAK4, IRF2, ISG20L2, ISYNA1, ITPKB, ITPKC, JMJD8, JPX, KANK2, KAT2A, KAT5,
KCNH4, KCNN1, KCP, KCTD2, KCTD21, KCTD5, KDM1B, KDM2B, KDM4B, KDSR, KIF15, KIF17, KIF18B, KIF20B, KIF22, KIF2A, KIF2C, KIF4A, KLHDC10, KLHDC2, KLHL12, KLHL8, KLHL9, KMT2B, KPNA6,
KRAS, KRIT1, KYAT1, L2HGDH, LAMC1, LANCL1, LAP3, LARP1B, LARP7, LAS1L, LATS2, LCLAT1, LCMT1, LCMT2, LDLRAD3, LDLRAP1, LEKR1, LENG8, LEO1, LETMD1, LHFPL5, LHPP, LINS1, LLGL1, LLPH,
LMBRD1, LMBRD2, LMF1, LMNB2, LPCAT1, LPCAT3, LPCAT4, LPIN2, LRBA, LRCH1, LRFN4, LRIG2, LRPPRC, LRRC14, LRRC27, LRRC46, LRRC56, LRRK1, LRTOMT, LRWD1, LSG1, LSM1, LSS, LTBR, LURAP1,
LY96, LYPLA1, LYSMD3, LYSMD4, LZTFL1, MAD2L1, MAD2L2, MAGOH, MAGT1, MAN2C1, MANBAL, MANF, MAP3K14, MAP3K4, MAP4, MAPK7, MAPK8, MARCHF5, MARF1, MASTL, MAT2A, MAVS, MBD3, MBOAT7, MCOLN2,
MCPH1, MCTS1, MCUR1, MDH1, MED12, MED26, MED27, MED28, MED9, MEF2A, MEIOB, MEIS1, MEPCE, METAP1, METTL18, METTL25B, METTL3, METTL4, METTL8, MFSD1, MFSD6, MGAT4B, MIB2, MIEF1, MIGA2,
MIIP, MIMS1, MINDY2, MIR762, MIS18BP1, MIX23, MKNK1, MKS1, MLF1, MLF2, MLLT1, MLXIP, MOB3A, MOB3C, MOGS, MON1A, MON2, MPND, MPP1, MPP2, MPZ, MRM3, MROH8, MRPL11, MRPL15,
MRPL20, MRPL24, MRPL27, MRPL30, MRPL35, MRPL37, MRPL4, MRPL43, MRPL45, MRPL49, MRPL58, MRPL9, MRPS10, MRPS14, MRPS16, MRPS17, MRPS18A, MRPS22, MRPS23, MRPS26, MRPS27, MRPS5, MRPS9, MRRF, MRTO4,
MSH2, MSH5, MSTO1, MT1A, MTBP, MTCH2, MTHFD1, MTHFR, MTMR12, MTOR, MTRR, MTX1, MVB12A, MYCBP, MYL12B, MYO9B, MZT1, NAA10, NAA50, NAB1, NADSYN1, NAP1L4, NAPA, NBEAL1, NCAPH,
NCDN, NCF4, NCK1, NCKAP1, NCKAP5L, NCS1, NCSTN, NDC80, NDEL1, NDUFA12, NDUFA13, NDUFA2, NDUFA5, NDUFA7, NDUFAF3, NDUFAF6, NDUFB6, NDUFS5, NDUFS6, NDUFV1, NDUFV2, NEAT1, NEDD4L, NEK2, NEK4,
NEK9, NELFE, NEMP1, NEURL4, NEUROG2, NFE2L1, NFKBIB, NFRKB, NFU1, NGLY1, NIP7, NIPAL3, NIPBL, NIPSNAP2, NIT1, NKAIN1, NOC3L, NOC4L, NOL10, NOL11, NOL6, NOL8, NOXO1, NPRL2, NPRL3,
NR1I2, NR6A1, NRTN, NRXN1, NSDHL, NSMCE2, NSUN5, NT5M, NTAN1, NTF4, NTMT1, NTPCR, NUB1, NUBPL, NUDT16, NUFIP1, NUP188, NUP37, NUP42, NUP85, NUP88, NUTF2, NXT2, OAS3, OAT,
ODF2, OFD1, OGA, OGDHL, OGFR, OGG1, OGT, OLA1, OPN3, OSM, OTUB1, OTUD5, OTUD6B, OVCA2, OXNAD1, P2RY1, P4HA2, P4HB, PABIR1, PABPC4, PACS1, PACS2, PAF1, PAICS, PAK1IP1,
PAQR4, PARD6A, PARP10, PARP6, PARPBP, PATL1, PBDC1, PCBD2, PCCA, PCYT1A, PDAP1, PDCD6, PDF, PDHB, PDIA4, PDP1, PDP2, PDXDC1, PDXK, PELP1, PER2, PER3, PET100, PEX1, PEX13,
PEX19, PEX3, PEX5, PFAS, PFDN2, PFKL, PGLS, PGM2L1, PGM3, PHF20, PHKA2, PHLDA1, PHOSPHO1, PHOSPHO2, PHTF2, PI4K2A, PIGN, PIGS, PIH1D2, PIK3C2B, PIK3C3, PIK3R5, PIKFYVE, PIM1, PIM2,
PIN1, PIN4, PIP4K2B, PITPNB, PITPNM1, PKMYT1, PKNOX1, PLA2G15, PLA2G6, PLAUR, PLCG1, PLCG2, PLEK2, PLIN3, PLK1, PLK3, PLPP7, PLXNA3, PLXND1, PMM1, PMM2, PMPCA, PNPLA7, PNPT1, POC1A,
POC1B, POFUT2, POGK, POGLUT2, POLB, POLD2, POLE3, POLE4, POLH, POLL, POLR1A, POLR1E, POLR2D, POLR2E, POLR2F, POLR2K, POLR3B, POLR3F, POLR3G, POP7, POR, POU4F1, PPARA, PPAT, PPCS,
PPDPF, PPFIA1, PPFIBP1, PPIG, PPIL1, PPIL3, PPIL4, PPM1A, PPOX, PPP1R14B, PPP1R1B, PPP2R1A, PPP4R3B, PQBP1, PRCP, PRDM15, PRDX1, PRDX6, PRELID1, PRELID2, PREP, PREPL, PRIM2, PRKACB, PRKAG2,
PRKCSH, PRMT5, PROKR1, PRPF31, PRPSAP1, PRPSAP2, PRR3, PRXL2A, PSEN1, PSMA2, PSMA4, PSMB2, PSMB4, PSMD10, PSMD2, PSME1, PSME3, PSME3IP1, PSMG1, PSMG2, PSPH, PSRC1, PTBP1, PTCD1, PTCD2,
PTEN, PTGES2, PTMA, PTOV1, PTP4A2, PTPA, PTPN13, PTPN23, PTPN7, PTRH1, PTRH2, PUF60, PURA, PUS3, PWP2, PXYLP1, PYCR1, PYCR2, PYGB, PYGL, PYROXD2, QRSL1, QSOX1, QSOX2, QTGAL,
QTRT2, R3HCC1L, RAB11FIP1, RAB12, RAB18, RAB24, RAB31, RAB34, RAB35, RAB5A, RABEPK, RABIF, RACGAP1, RACK1, RAD18, RAD50, RAD51AP1, RAD51B, RAD52, RAD9A, RALB, RAMAC, RANBP1, RANBP2, RANBP6,
RAP1GDS1, RAP2A, RAPGEFL1, RASAL1, RASGRP2, RASSF1, RB1CC1, RBFA, RBM22, RBM28, RBM6, RBM8A, RBSN, RCBTB1, RECQL4, REEP4, REEP6, RER1, RETREG3, REV3L, REXO4, RGS19, RHBDD3, RHBDF1, RHBDF2,
RHEB, RHEBL1, RHNO1, RHOQ, RING1, RIOK1, RIOK2, RIPK3, RMI2, RMND5B, RNASEH1, RNASEH2B, RNF10, RNF123, RNF13, RNF130, RNF139, RNF185, RNF2, RNF20, RNF214, RNF215, RNF24, RNF4, RNF40,
RNFT1, RNMT, RNPS1, RPA3, RPAP3, RPF1, RPGRIP1L, RPL30, RPL7L1, RPLP2, RPP38, RPS11, RPS27, RPS28, RPS6KA4, RPS6KA5, RPS6KB1, RPSA, RPUSD3, RRAGC, RRM2B, RRP36, RSAD1, RSF1, RSL24D1,
RSPH9, RSU1, RTEL1, RTF2, RTN4IP1, RUSC2, RUVBL2, RWDD1, RWDD2B, RXRA, SAE1, SAFB2, SAMM50, SAPCD1, SAR1A, SASS6, SBNO2, SC5D, SCAF11, SCAF8, SCARB2, SCLT1, SCO1, SCPEP1, SCRN2,
SDF2, SDF2L1, SDHA, SDHAF1, SEC11A, SEC13, SEC16A, SEC22B, SEC24B, SEC24D, SEC61B, SECISBP2, SEL1L, SELENBP1, SELENOW, SELPLG, SENP2, SEPHS2, SEPTIN5, SERAC1, SERF1A, SERF2, SERTAD1, SERTAD2, SETD7,
SETDB1, SETX, SF3B2, SF3B4, SF3B5, SFT2D2, SFXN3, SGF29, SGO1, SGTA, SH2B3, SH3BP5, SH3BP5L, SHB, SHCBP1L, SIKE1, SIL1, SIPA1L1, SIRT2, SIX5, SKA2, SKIC3, SKIC8, SLC10A3, SLC10A7,
SLC20A1, SLC22A5, SLC25A1, SLC25A12, SLC25A14, SLC25A26, SLC25A30, SLC25A35, SLC25A43, SLC25A44, SLC25A5, SLC25A53, SLC26A2, SLC29A2, SLC2A6, SLC30A5, SLC33A2, SLC35A2, SLC35A4, SLC35A5, SLC35B2, SLC35B4, SLC35D4, SLC38A9, SLC39A14,
SLC39A6, SLC46A1, SLC52A2, SLC60A1, SLC61A1, SLC66A3, SLC75A1, SLC7A11, SLC7A6, SLC7A6OS, SLC9A6, SLC9A8, SLF1, SLTM, SLX1B, SMAD4, SMARCD1, SMG6, SMG8, SMIM15, SMOX, SMU1, SMYD2, SNAI3, SNAPIN,
SND1, SNF8, SNHG10, SNORA78, SNORD42B, SNORD55, SNRNP25, SNRNP40, SNRNP48, SNX12, SNX13, SNX18, SNX20, SNX32, SNX8, SNX9, SOS1, SPAG5, SPAG9, SPAST, SPATA2, SPATA24, SPC24, SPDYA, SPG11,
SPICE1, SPIN1, SPRYD3, SPRYD4, SPSB3, SPTB, SPTY2D1, SRBD1, SRFBP1, SRP72, SRPRA, SRRD, SSR2, ST13, ST6GALNAC4, STARD3, STAT6, STIM1, STK10, STK40, STMN1, STOM, STOX1, STRADB, STRN,
STRN3, STX12, STX1A, STX4, STXBP4, SUCLG1, SUCO, SUGT1, SUMO3, SUN1, SUPV3L1, SURF6, SUV39H2, SWSAP1, SYF2, SYN1, SYNCRIP, SYNE3, SYNGR1, SYP, TACC3, TADA2B, TAF1, TAF12, TAF15,
TAF2, TAF4B, TAF5, TAF5L, TAF8, TAF9, TAOK3, TBC1D10A, TBC1D15, TBC1D16, TBC1D20, TBC1D2B, TBCCD1, TBCK, TBL2, TCEA1, TCEAL9, TCEANC, TCTN1, TDP2, TDRD3, TDRD5, TEFM, TENT4A, TENT5C,
TEPSIN, TERC, TESK2, TFB2M, TFCP2, TFDP2, TFE3, TGFA, TGFB3, TGFBRAP1, TGOLN2, TGS1, THADA, THAP12, THAP4, THEM4, THNSL1, THOC1, THOC3, THOC5, THOC6, TIMM17A, TIMM22, TIMM50, TINF2,
TIPE1, TIPRL, TJAP1, TLE6, TM2D2, TM9SF4, TMBIM1, TMCO6, TMED5, TMED7, TMEM107, TMEM120A, TMEM138, TMEM161A, TMEM165, TMEM167A, TMEM175, TMEM183A, TMEM184B, TMEM185B, TMEM186, TMEM217, TMEM218, TMEM221, TMEM222,
TMEM229B, TMEM232, TMEM240, TMEM242, TMEM33, TMEM39B, TMEM52, TMEM59, TMEM65, TMEM9, TMEM9B, TMF1, TMTC4, TMUB1, TNFAIP1, TNFSF9, TNPO3, TNRC6C, TOE1, TOM1, TOMM22, TOMM40L, TOMM6, TOMM7, TONSL,
TOP1MT, TOR1AIP1, TPD52L2, TPRA1, TPRN, TPST2, TPT1, TRABD, TRAF5, TRAFD1, TRAK2, TRAPPC2, TRAPPC4, TRAPPC8, TRIB3, TRIM11, TRIM27, TRIP12, TRIP13, TRMT1, TRMT1L, TRMT2B, TRMT44, TRMT6, TRMT61B,
TRNAU1AP, TRPC2, TRPT1, TSACC, TSEN34, TSLIG3C, TSN, TSPAN14, TSPAN5, TSPO, TSPYL2, TSPYL3, TSR1, TSR3, TTC19, TTC27, TTC38, TTC4, TTC7A, TTF2, TTK, TTLL1, TTLL5, TTLL9, TUBB2A,
TUBB2B, TUBB4B, TUBD1, TUFT1, TULP4, TUSC2, TUT1, TUT4, TVP23B, TXNDC15, TXNDC17, TYSND1, TYW2, U2AF2, UBA5, UBA6, UBAC2, UBALD1, UBALD2, UBAP2L, UBASH3A, UBASH3B, UBE2A, UBE2J1, UBE2N,
UBE3A, UBE3D, UBL4A, UBN2, UBR7, UBXN1, UBXN6, UFD1, UGP2, UNC50, UNKL, UPF3A, UQCC2, UQCRB, URGCP, USP16, USP2, USP30, USP4, USP5, USP53, USPL1, UTP14A, UXS1, UXT,
VAMP4, VAPB, VARS2, VASP, VAV1, VCF1, VEGFB, VILL, VKORC1L1, VMA21, VMA22, VPS26B, VPS26C, VPS28, VPS29, VPS33A, VPS33B, VPS35, VPS4B, VPS53, VRK1, VSIG10, WARS1, WASF1, WASL,
WDFY2, WDR1, WDR3, WDR35, WDR45, WDR46, WDR48, WDR5, WDR54, WDR55, WDR59, WDR6, WDR7, WDR70, WDR81, WHR1, WIPF2, WIPI2, XAF1, XKR8, XRCC1, XRCC4, XRCC5, YEATS2, YIPF2,
YIPF4, YJU2, YRDC, YTHDF1, ZBTB11, ZBTB12, ZBTB22, ZBTB25, ZBTB44, ZBTB5, ZBTB9, ZC2HC1A, ZC3H3, ZC3HAV1, ZC3HAV1L, ZCCHC24, ZCCHC7, ZDHHC14, ZDHHC16, ZDHHC18, ZDHHC8, ZDHHC9, ZFAND2B, ZFP36, ZFP64,
ZFYVE19, ZFYVE21, ZHX3, ZMAT3, ZNF106, ZNF250, ZNF318, ZNHIT3, ZNRD2, ZSWIM7, ZYX, ZZEF1
